# PMC8859466-Table 6.xlsx-Down Pathway2Protein-Gene Name

Organism: Homo sapiens
Source: Enrichr library Rummagene signatures
Set type: gene sets mined from supplementary tables of open-access papers
Resource: https://rummagene.com/

Labelled down (115):
- ACACA (acetyl-CoA carboxylase alpha)
- ACLY (ATP citrate lyase)
- ACSBG1 (acyl-CoA synthetase bubblegum family member 1)
- ACYP1 (acylphosphatase 1)
- AFDN (afadin, adherens junction formation factor)
- AGFG1 (ArfGAP with FG repeats 1)
- AKAP13 (A-kinase anchoring protein 13)
- ALG13 (ALG13 UDP-N-acetylglucosaminyltransferase subunit)
- ARAP1 (ArfGAP with RhoGAP domain, ankyrin repeat and PH domain 1)
- ARFGAP1 (ARF GTPase activating protein 1)
- ARFGAP2 (ARF GTPase activating protein 2)
- ARFGAP3 (ARF GTPase activating protein 3)
- ARG2 (arginase 2)
- ARHGEF7 (Rho guanine nucleotide exchange factor 7)
- ARPC1B (actin related protein 2/3 complex subunit 1B)
- ATP1A1 (ATPase Na+/K+ transporting subunit alpha 1)
- ATP2B1 (ATPase plasma membrane Ca2+ transporting 1)
- BET1L (Bet1 golgi vesicular membrane trafficking protein like)
- BMP15 (bone morphogenetic protein 15)
- C3 (complement C3)
- CALD1 (caldesmon 1)
- CD276 (CD276 molecule)
- CD59 (CD59 molecule (CD59 blood group))
- CDH15 (cadherin 15)
- CERS4 (ceramide synthase 4)
- CERS5 (ceramide synthase 5)
- CLTB (clathrin light chain B)
- CMAS (cytidine monophosphate N-acetylneuraminic acid synthetase)
- CNOT10 (CCR4-NOT transcription complex subunit 10)
- CPEB1 (cytoplasmic polyadenylation element binding protein 1)
- CPEB3 (cytoplasmic polyadenylation element binding protein 3)
- DAAM1 (dishevelled associated activator of morphogenesis 1)
- DAZAP1 (DAZ associated protein 1)
- DHX36 (DEAH-box helicase 36)
- DKC1 (dyskerin pseudouridine synthase 1)
- DLG2 (discs large MAGUK scaffold protein 2)
- DNM3 (dynamin 3)
- EDC3 (enhancer of mRNA decapping 3)
- EHD4 (EH domain containing 4)
- EIF2S3 (eukaryotic translation initiation factor 2 subunit gamma)
- EIF2S3B (eukaryotic translation initiation factor 2 subunit gamma B)
- EIF3H (eukaryotic translation initiation factor 3 subunit H)
- EIF4E2 (eukaryotic translation initiation factor 4E family member 2)
- ELMO2 (engulfment and cell motility 2)
- ELOB (elongin B)
- FARSB (phenylalanyl-tRNA synthetase subunit beta)
- FLNA (filamin A)
- GDF9 (growth differentiation factor 9)
- GEMIN6 (gem nuclear organelle associated protein 6)
- GGA2 (golgi associated, gamma adaptin ear containing, ARF binding protein 2)
- GGT6 (gamma-glutamyltransferase 6)
- GLG1 (golgi glycoprotein 1)
- GNA13 (G protein subunit alpha 13)
- HNRNPM (heterogeneous nuclear ribonucleoprotein M)
- HSPB1 (heat shock protein family B (small) member 1)
- IST1 (IST1 factor associated with ESCRT-III)
- ITGB1 (integrin subunit beta 1)
- ITGB3 (integrin subunit beta 3)
- ITGB4 (integrin subunit beta 4)
- ITGB5 (integrin subunit beta 5)
- KIT (KIT proto-oncogene, receptor tyrosine kinase)
- LMO7 (LIM domain 7)
- LPIN2 (lipin 2)
- LSG1 (large 60S subunit nuclear export GTPase 1)
- MAPKAPK5 (MAPK activated protein kinase 5)
- MARCKS (myristoylated alanine rich protein kinase C substrate)
- MARCKSL1 (MARCKS like 1)
- MPZL1 (myelin protein zero like 1)
- MTMR6 (myotubularin related protein 6)
- MYLK (myosin light chain kinase)
- NCAM1 (neural cell adhesion molecule 1)
- NDUFA2 (NADH:ubiquinone oxidoreductase subunit A2)
- NDUFA7 (NADH:ubiquinone oxidoreductase subunit A7)
- NDUFB5 (NADH:ubiquinone oxidoreductase subunit B5)
- NDUFV1 (NADH:ubiquinone oxidoreductase core subunit V1)
- NTPCR (nucleoside-triphosphatase, cancer-related)
- PAH (phenylalanine hydroxylase)
- PAIP1 (poly(A) binding protein interacting protein 1)
- PARD3 (par-3 family cell polarity regulator)
- PEX1 (peroxisomal biogenesis factor 1)
- PLIN2 (perilipin 2)
- PNLDC1 (PARN like ribonuclease domain containing exonuclease 1)
- POLM (DNA polymerase mu)
- PPP1R12A (protein phosphatase 1 regulatory subunit 12A)
- PPP3R1 (protein phosphatase 3 regulatory subunit B, alpha)
- RAB11A (RAB11A, member RAS oncogene family)
- RAB8A (RAB8A, member RAS oncogene family)
- RBMX (RNA binding motif protein X-linked)
- RGN (regucalcin)
- RPL11 (ribosomal protein L11)
- RPS15A (ribosomal protein S15a)
- RPS6KA3 (ribosomal protein S6 kinase A3)
- RRBP1 (ribosome binding protein 1)
- SEC23B (SEC23 homolog B, COPII component)
- SLC16A3 (solute carrier family 16 member 3)
- SMAP1 (small ArfGAP 1)
- SNF8 (SNF8 subunit of ESCRT-II)
- SORT1 (sortilin 1)
- SPART (spartin)
- TAF7 (TATA-box binding protein associated factor 7)
- TCOF1 (treacle ribosome biogenesis factor 1)
- TGM2 (transglutaminase 2)
- TJP1 (tight junction protein 1)
- TP63 (tumor protein p63)
- TPM3 (tropomyosin 3)
- TPM4 (tropomyosin 4)
- TTF2 (transcription termination factor 2)
- TUBB (tubulin beta class I)
- UBA52 (ubiquitin A-52 residue ribosomal protein fusion product 1)
- VIM (vimentin)
- VPS29 (VPS29 retromer complex component)
- WASL (WASP like actin nucleation promoting factor)
- WIPF2 (WAS/WASL interacting protein family member 2)
- XRCC1 (X-ray repair cross complementing 1)
- ZFHX3 (zinc finger homeobox 3)

Study: PMC8859466
